calcium ion import across plasma membrane
Aspergillus nidulans FGSC A4, Gene Ontology annotations

The directed movement of calcium ions from outside of a cell, across the plasma membrane and into the cytosol.

Identifier: GO:0098703
Synonyms: calcium ion import into cell; calcium ion uptake into cell
Parent terms: is a calcium ion import; is a calcium ion transmembrane import into cytosol; is a inorganic cation import across plasma membrane; is a calcium ion import into cytosol
Aspect: biological process
Evidence codes: IBA biological aspect of ancestor; IEA electronic annotation

Genes annotated directly (1):
- ANIA_08842 (protein mid1): involved in, IEA

Genes annotated directly: involved in, IBA (4):
- ANIA_05367 (uncharacterized protein)
- ANIA_09146 (uncharacterized protein)
- cch1 (calcium channel protein CCH1)
- yvc1 (protein yvc1)
